Organism: Homo sapiens
Source: Harmonizome dataset PFOCR Pathway Figure Associations 2024
Set type: pathway
Association: protein-pathway associations extracted from figures in published literature
Measurement: association by literature curation

Genes (7):
- AMOT (angiomotin)
- LATS1 (large tumor suppressor kinase 1)
- LATS2 (large tumor suppressor kinase 2)
- MST1 (macrophage stimulating 1)
- NF2 (NF2, moesin-ezrin-radixin like (MERLIN) tumor suppressor)
- RASSF6 (Ras association domain family member 6)
- SAV1 (salvador family WW domain containing protein 1)

Gene set: PMC3092277__F1
Hippo signaling network in mammals (Pathway Figure Optical Character Recognition, )
Study: PMC3092277
Link: https://pfocr.wikipathways.org/figures/PMC3092277__F1.html
